Organism: Saccharomyces cerevisiae
Source: YeastCyc, ConsensusPathDB

Genes (5):
- EMI2 (putative glucokinase)
- GLK1 (glucokinase)
- HXK1 (hexokinase 1)
- HXK2 (hexokinase 2)
- NGK1 (hexokinase)

Pathway: glucose-6-phosphate biosynthesis
